# GAD2

Organism: Homo sapiens
Source: Harmonizome dataset Pathway Commons Protein-Protein Interactions
Set type: interacting protein
Association: protein-protein associations from low-throughput or high-throughput protein-protein interaction data
Measurement: association by data aggregation

glutamate decarboxylase 2 (pancreatic islets and brain, 65kDa). This gene encodes one of several forms of glutamic acid decarboxylase, identified as a major autoantigen in insulin-dependent diabetes. The enzyme encoded is responsible for catalyzing the production of gamma-aminobutyric acid from L-glutamic acid. A pathogenic role for this enzyme has been identified in the human pancreas since it has been identified as an autoantibody and an autoreactive T cell target in insulin-dependent diabetes. This gene may also play a role in the stiff man syndrome. Alternative splicing results in multiple transcript variants that encode the same protein. [provided by RefSeq, Oct 2008] (NCBI Entrez Gene Database, 2572)

Genes (10):
CPLX1, F10, GAD1, PRKACA, PRKCE, RIMS1, SNAP25, STX1A, STXBP1, ZDHHC17

Link: http://www.ncbi.nlm.nih.gov/gene/2572
